# 3-(3-hydroxyphenyl)propionate hydroxylase activity

Organism: Pseudomonas aeruginosa PAO1
Source: Gene Ontology annotations
Aspect: molecular function
Evidence codes: IBA biological aspect of ancestor

Catalysis of the reaction: 3-(3-hydroxyphenyl)propionate + NADH + oxygen + H+ = 3-(2,3-dihydroxyphenyl)propionate + NAD+ + H2O.

Genes annotated directly (1):
- pqsL (monooxygenase): enables, IBA

Identifier: GO:0008688
Parent terms: is a oxidoreductase activity, acting on paired donors, with incorporation or reduction of molecular oxygen, NAD(P)H as one donor, and incorporation of one atom of oxygen
